# ENDOSTATIN

Organism: Homo sapiens
Source: DGIdb

Targets (4):
- PRLR (prolactin receptor): TTD
- VEGFA (vascular endothelial growth factor A): inhibitor; MyCancerGenomeClinicalTrial
- VEGFB (vascular endothelial growth factor B): inhibitor; MyCancerGenomeClinicalTrial
- VEGFC (vascular endothelial growth factor C): inhibitor; MyCancerGenomeClinicalTrial
